Phenotype: delayed onset of protein localization from kinetochore to spindle during meiosis I
Species: Schizosaccharomyces pombe
Database: PomBase single-locus phenotype annotations
Description: A cell phenotype in which the localization of a protein from kinetochores to the spindle begins later than normal during the first meiotic nuclear division.
Identifier: FYPO:0005636
Synonyms: delayed onset of protein localisation from kinetochore to spindle during meiosis I; delayed onset of protein localization from kinetochore to meiosis I spindle; delayed onset of protein localization from kinetochore to meiotic spindle during meiosis I; delayed onset of protein localization from kinetochore to spindle during first meiotic nuclear division; delayed protein localization from kinetochore to spindle during meiosis I; delayed protein localization to meiotic spindle from kinetochore during meiosis I
Parent terms: is a delayed onset of protein localization to spindle during meiosis I

Genes whose perturbation gives this phenotype (1):
- rec12 (DNA topoisomerase type II (DSB-forming) Rec12/Spo11): rec12delta (deletion, microscopy) PMID:21920317
